regulation of chemokine production
Homo sapiens, Gene Ontology annotations

Any process that modulates the frequency, rate, or extent of chemokine production.

Identifier: GO:0032642
Parent terms: is a regulation of cytokine production
Regulates: regulates chemokine production
Child terms with annotated genes: regulation of fractalkine production (2); negative regulation of chemokine production (31); positive regulation of chemokine production (68); regulation of chemokine (C-X-C motif) ligand 9 production (1); regulation of monocyte chemotactic protein-1 production (19); regulation of macrophage inflammatory protein 1 alpha production (6); regulation of chemokine (C-C motif) ligand 4 production (1); regulation of chemokine (C-C motif) ligand 5 production (11); regulation of chemokine (C-C motif) ligand 1 production (1); regulation of IP-10 production (6); regulation of chemokine (C-X-C motif) ligand 1 production (5); regulation of chemokine (C-X-C motif) ligand 2 production (18)
Aspect: biological process
Evidence codes: IMP mutant phenotype; NAS non-traceable author statement

Genes annotated directly (3):
- CXCL8 (C-X-C motif chemokine ligand 8): involved in, NAS PMID:36725964
- ACKR1 (atypical chemokine receptor 1 (Duffy blood group)): involved in, NAS PMID:36725964
- SNAI2 (snail family transcriptional repressor 2): involved in, IMP PMID:21182836

Complexes and other annotated entities (1):
- CXCL8-ACKR1, atypical receptor-ligand complex: involved in, NAS PMID:36725964

Further genes annotated to more specific terms (95):
ADAM17, ADCYAP1, ADIPOQ, AGER, AIF1, AIRE, ALOX15B, APOD, APP, ARG2, AZU1, C1QTNF3, C5, CAMP, CARD9, CD24, CD74, CHIA, CLEC7A, CSF1R, DDX3X, DEFB124, DEFB131A, DHX35, EGR1,
EIF2AK2, ELANE, F2RL1, FFAR2, FFAR3, FOXP1, GSTP1, HAVCR2, HIF1A, HMGB1, HMGB1P1, HMOX1, IFNG, IL10, IL17A, IL17F, IL17RA, IL18, IL1B, IL33, IL33R, IL4R, IL6, IL6R, IL7,
KLF4, LGALS9, LILRB4, LPL, MAP2K5, MAVS, MEFV, MIF, MIR106A, MIR140, MIR146A, MIR17, MIR214, MIR26B, MIR34A, MIR590, MIR766, MIR92A1, MRGPRX2, MUL1, NR1H4, OAS1, OAS3, POSTN, PYCARD,
SELENOK, SIGIRR, SIRPA, SOCS5, SYK, TGFB1, TICAM2, TIRAP, TLR2, TLR3, TLR4, TLR7, TLR9, TNF, TNFSF4, TREM2, TRPV4, TSLP, TWIST1, WNT5A
